# decreased circulating insulin-like growth factor I level

Organism: Rattus norvegicus
Source: Rat Genome Database, Mammalian Phenotype annotations

reduced blood concentration of this polypeptide hormone with growth-regulating, insulin-like, and mitogenic activities

Genes whose perturbation gives this phenotype (2):
- Cftr (CF transmembrane conductance regulator): PMID:29190650
- Ghrh (growth hormone releasing hormone): PMID:40474491

Identifier: MP:0004701
Synonyms: reduced circulating insulin-like growth factor I level
Parent terms: is a abnormal circulating insulin-like growth factor I level; is a decreased circulating hormone level
